# resistance to chemicals: decreased (6-diazo-5-oxo-L-norleucine)

Organism: Saccharomyces cerevisiae S288C
Source: Saccharomyces Genome Database phenotype annotations

Genes whose perturbation gives this phenotype (3):
- HPT1 (hypoxanthine phosphoribosyltransferase): null, systematic mutation set PMID:35239666
- RTG1 (Rtg1p): null, systematic mutation set PMID:35239666
- URA8 (CTP synthase URA8): null, systematic mutation set PMID:35239666

Parent terms: is a resistance to chemicals: decreased
